Organism: Dictyostelium discoideum
Source: Gene Ontology annotations
Aspect: biological process
Evidence codes: IBA biological aspect of ancestor; IEA electronic annotation

Genes annotated directly (1):
- DDB_G0291187 (hypothetical protein): involved in, IEA; IBA

GO term: phytochelatin biosynthetic process
The chemical reactions and pathways resulting in the formation of phytochelatins, any of a group of peptides that bind metals (Cd, Zn, Cu, Pb, Hg) in thiolate coordination complexes. The structure is of the type (gamma-glutamyl-cysteinyl)n-glycine, where n is 2 to 11.
Identifier: GO:0046938
Synonyms: phytochelatin anabolism; phytochelatin biosynthesis; phytochelatin formation; phytochelatin synthesis
Parent terms: is a biosynthetic process; is a phytochelatin metabolic process
